Primary bile acid biosynthesis
Homo sapiens, Enrichr library KEGG 2021 Human

Set type: genes taking part in a curated pathway
Resource: https://www.kegg.jp/

Genes (17):
- ACOT8 (acyl-CoA thioesterase 8)
- ACOX2 (acyl-CoA oxidase 2)
- AKR1C4 (aldo-keto reductase family 1 member C4)
- AKR1D1 (aldo-keto reductase family 1 member D1)
- AMACR (alpha-methylacyl-CoA racemase)
- BAAT (bile acid-CoA:amino acid N-acyltransferase)
- CH25H (cholesterol 25-hydroxylase)
- CYP27A1 (cytochrome P450 family 27 subfamily A member 1)
- CYP39A1 (cytochrome P450 family 39 subfamily A member 1)
- CYP46A1 (cytochrome P450 family 46 subfamily A member 1)
- CYP7A1 (cytochrome P450 family 7 subfamily A member 1)
- CYP7B1 (cytochrome P450 family 7 subfamily B member 1)
- CYP8B1 (cytochrome P450 family 8 subfamily B member 1)
- HSD17B4 (hydroxysteroid 17-beta dehydrogenase 4)
- HSD3B7 (hydroxy-delta-5-steroid dehydrogenase, 3 beta- and steroid delta-isomerase 7)
- SCP2 (sterol carrier protein 2)
- SLC27A5 (solute carrier family 27 member 5)
